# F.villus, NA

Organism: Homo sapiens
Source: singleCellBase
Tissue: NA

Markers, PMID 31348891 (39):
AGT ALKAL2 BMP4 C1QTNF7 CABCOCO1 CBLN2 CHST1 COL4A5 COL4A6 COL6A2 CXCL14 DHRS7C DMKN EDNRB ENHO F3 FGF9 FRZB GLP2R IGFBP7 LGALS1 LINC03007 MMP1 NPY NSG1
PLAT POSTN REEP2 RP11-449D8.1 RP4-755D9.1 RSPO2 SCUBE1 SEMA3A SOX6 TNC TRPA1 VSTM2A VSTM2A-OT1 WBS

Papers: Intra-and Inter-cellular Rewiring of Human Colon during Uicerative Colitis
